Gene list: CAPRIN1
Species: Homo sapiens
Database: Harmonizome dataset Pathway Commons Protein-Protein Interactions
Description: cell cycle associated protein 1.  (NCBI Entrez Gene Database, 4076)
Link: http://www.ncbi.nlm.nih.gov/gene/4076
Set type: interacting protein
Association: protein-protein associations from low-throughput or high-throughput protein-protein interaction data
Measurement: association by data aggregation

Genes (1557):
WRNIP1, AIMP2, ITSN2, AURKA, TFG, RBM17, DDX17, RPS18, CAT, PYCR3, CACYBP, RPL22, TRIP12, HNRNPF, LYAR, RBM4, RAD23B, TSLIG2, HSP90AA1, MATR3, KRT2, MYL4, DAZAP1, YES1, NARS1,
NUP188, RPS26, ASPH, SF3A3, MACROH2A1, MIF, PTGES2, PSMB2, SUPT5H, COASY, PSMA7, NME1, MCM4, RPL6, UBAP2L, CPSF1, SEC61B, LSM14A, RPL11, KRT6A, LARP1, WBP4, PSMA5, RBM39, INTS1,
RAVER1, TNIK, CCDC124, PEG10, PPP1CA, LSG1, TCERG1, SLX9, SCCPDH, ACTR3, RAB6A, HNRNPC, RASAL3, MGME1, DDX46, PKN1, PRPF3, NHERF2, ACSL4, SCAP, SYK, RPUSD2, EPB41L2, DDX27, PATL1,
EML4, SDHA, SNRPB2, IMP3, CCT8, PRP4K, SCO2, GTF2I, SMARCAL1, HNRNPL, ALKBH7, TSG101, TRMT2A, HCLS1, MED17, GNB1, RPL29, EIF2S2, RPL30, VASP, GIGYF2, MRPL19, UBE2M, RRS1, CAND1,
UBR4, DDX28, MRPS35, U2AF2, BPIFC, NOP16, DAP3, TAGLN2, USP10, THRAP3, KPNB1, NDUFA2, CHD3, ARL2, RPL35A, ABCD3, NOMO1, RPP30, ZNF326, HEATR1, AGFG1, MPG, SRP68, NUP214, RAB5B,
APEX1, PPL, EPB41L1, CWF19L2, KIFC1, DDX56, GCN1, PFKP, API5, NUP155, ALDH18A1, SF3A2, ATP2B4, CIP2A, EHHADH, EPB41L5, GNB2, IPO8, GTF2B, TRMT61B, CAD, RAB5C, SMC3, CPSF3, DECR1,
ILF3, C11orf68, H1-3, LIMA1, MED13L, PI4KA, EMD, CDK19, MARCKSL1, GRB7, RPL24, PSMC2, FASN, KRT13, PRRC2C, VDAC1, HK2, KRT5, HIP1, MED8, ACTN4, RPS20, MVP, BANF1, RPL10A,
ZC2HC1A, XRCC1, LSM14B, RTCA, EEF1E1, NOC3L, SLTM, EPPK1, CTNND1, HTATSF1, PDF, SF3B4, RPL27A, CAPZB, SMC4, NTPCR, IDS, PRKAG2, ATIC, NCLN, RANBP2, POLR3A, MRPS17, PRDX1, ARRB1,
PLEC, PRPF4, FIP1L1, QARS, USP7, GPATCH4, GAK, AP2S1, ATAD3B, AFG3L2, ASF1A, TRIM56, MAP3K11, DHX30, CCT4, MCM2, ZNF787, TUBB, POLR2D, RPL7, DDX47, DHRS2, SRSF6, ZNF512B, SNRPD2,
GLUD1, CALR, STMN1, RAC2, B3GNT1, PABPN1, RPS19, RALY, COLGALT1, RPA3, LRPPRC, KIF2C, CIRBP, POLR3E, FMR1, MRPS34, RARS1, HNRNPR, NQO1, SSRP1, COMT, TMEM214, KHDRBS1, KRT14, GLRX3,
FBXO22, NSDHL, MPHOSPH10, NONO, ECPAS, DNAH2, RAB10, LAMA5, MOGS, PCF11, NOP14, MRPS12, ANXA1, MYH14, SSB, SNRNP70, AGBL1, PCBP2, DDX55, RDH13, PTPN23, SDHB, AHNAK, FLNC, CLPX,
SEC24C, ATAD3A, RPLP2, GTPBP1, PEG3, CLP1, ANKRD30B, TBCD, HECTD1, PSMD13, APMAP, GSK3A, MYL6, WDR18, KRT78, CRYBG1, SRM, CSTF2, TMX1, NUFIP2, GDPD1, RPL10, AQR, HNRNPUL1, CLCC1,
TARS1, BMS1, RPL23, POLR1C, PMVK, MRPL41, TRMT112, SRRM1, ACTN1, PNPLA6, EEF1D, EPS15L1, SQOR, HNF4A, HSPB1, DNAJA2, ACTR2, EIF4G2, FARP1, YTHDF1, UBA52, SERBP1, DHRS7, SEC22B, DNAH1,
RDX, RPL5, LMNA, MLEC, PDIA3, MDM2, CKAP5, HLA-C, TIAL1, PRKAB2, SART1, FLOT1, RAI14, ZCCHC8, MRPS28, STK4, PHB1, GOT2, PPIG, MRPL48, RPS15A, MCM6, PNKP, NUCLEOLIN, HAX1,
ANXA5, RAB14, TRA2A, ANP32A, SPTAN1, RPL31, RCC2, PPID, EXOSC7, GEMIN4, AKAP8L, IKBKE, RPL35, HUWE1, LONP1, ATP5F1A, DDX39A, TOX4, RBM22, PTK2B, HBE1, PPP1R10, DDX39B, HSPA8, FAM120A,
RPL36, ITGB1, ANKRD17, LRRC47, CTSH, TOP1, CUL1, SMARCC1, NACA, MPO, LAMB2, PICALM, KRT17, PSMD3, MBNL1, RPS10, PTCD1, EIF4A1, TSR1, PRPF8, ITGA5, RTCB, ANKHD1, THYN1, DARS2,
CMAS, PSMB6, NUP210, LYZ, ESF1, NLRX1, TJP1, HNRNPD, PLK1, ZC3H14, MRPS31, IK, CWF19L1, PKM, HACD3, ACP1, PRKCSH, HSPA2, AP2M1, GTF3C4, GSK3B, FHOD1, TNK1, EIF4H, ZC3H15,
HNRNPA2B1, VAT1, KRT10, LETM1, TCP1, KHSRP, CNP, UNC45A, VPS13D, CORO1C, PRKCA, SLIRP, EIF4E, RAB11A, SRPK1, SNRNP200, SNHG32, CSTF3, MARK4, RTRAF, EIF4A3, CDK2AP1, PDHA1, LDHB, SPTBN1,
CENPV, SNX3, RPLP0, MED13, TP53BP1, PYCR2, DHX15, MRPS7, NOM1, COBLL1, RPS7, TOE1, ESR1, RCC1, MACROD1, THEM6, TOMM34, ZYX, HDAC2, SF3B3, CFAP410, SRSF3, PRKAA2, RPS14, MAPK1,
PTPN1, PPIL1, RPS16, FUBP3, HSPA4, ARFGEF1, CDC5L, TMEM109, RBM12, YTHDF3, GOLGA7, SMARCA5, PRPF19, CCT5, DNAJC9, ABCF1, RBM26, AP2A1, PGRMC1, RPS3A, TFB2M, SRPRB, MYH10, MEMO1, SFN,
CDK3, RBM14, FBL, RSL1D1, CHERP, TDP1, DNAJA1, APP, MRM1, PUS7L, MED26, SEPTIN7, SUB1, COPS5, PSMB1, TFAM, DHX9, SMURF2, IFI16, RPS6KA3, DARS1, PLOD1, TANK, PFN1, DNAJC7,
GANAB, ASAH1, LUC7L, PPA1, AKAP8, PARN, BYSL, ILF2, EDC4, THBS1, CCNC, UBB, FGFBP1, RPL18A, THUMPD1, HSPA5, LYPLA1, RPS8, TUBB4B, ZC3H11A, TOMM70, SIK3, HARS1, CHCHD3, DYNLL1,
POP5, CUL3, PTOV1, FLG2, RPS15, EPHX1, RAC1, CFTR, VAMP8, HSPH1, RECQL, TUBA1B, POLD2, HMGB1, NUAK1, MRPS26, AAK1, PRKAA1, RBBP4, STT3B, EBNA1BP2, ABT1, MRPS9, HNRNPA3, GTPBP4,
DCD, MED12, CCT7, H1-1, DDX18, MAPKAPK2, RPA1, CAMK2G, RPL27, FLNB, SNRPE, MRPS18C, DHX16, ACLY, ASS1, RPSA, FARSB, TUBB6, NUDT21, DHCR24, ZFR, LLGL2, EWSR1, RRP12, CD2AP,
DDOST, LDHA, CHTF18, RAP1B, POLR3D, IMPDH2, SOX15, KRT19, RPS25, RPS4Y1, EIF4B, PUM1, DDX3Y, SNRPD1, EPS15, NOLC1, MRPS23, PSMD9, RNF2, MRTO4, SPR, RPL26L1, HEXIM1, ALB, RPS27,
KRT18, ACO2, MORF4L2, KRT15, MRE11, ME2, FER, POP1, FXR2, PRRC2A, UCK2, WDR6, HSCB, PPP2R1A, RPL26, PINX1, XAB2, H1-0, RPS21, ESD, VAPA, RBM42, SARS1, TARS2, SYMPK,
HADHA, SRPRA, RAN, HNRNPA1, PLCD3, SCYL2, GOLGA2, FTSJ3, DLAT, PECR, LSM1, POLG2, RPS19BP1, MARK2, CSNK2B, CYP51A1, DDB1, NUP205, RPS4X, PDCD6IP, DHCR7, NUDC, POF1B, AP2B1, EIF3C,
YTHDF2, RANBP1, ATP5F1C, MRPS16, RPL37A, UFL1, SHOC2, ATP5PB, GYS1, RPS29, TRIP13, SUPT16H, LMO7, TMPO, EIF2S3, GP1BB, UBE2NL, PUF60, SNRPC, ARPC3, ZC3H4, HARS2, CLTC, C1QBP, SNU13,
PRKAR2A, LMBR1, MRPS18B, SURF4, S100A9, SEPTIN9, EIF2AK2, GRSF1, PARP2, PNP, MYO6, RPL21, PHF3, PSMD1, BLVRB, CGGBP1, RFC4, DIMT1, POLG, H3-4, SLC1A3, NAPA, NFATC2IP, KTN1, ETF1,
KRT6B, PSMD12, IGF2R, ACOT9, MRPL22, RPLP1, SLC25A3, PSMA2, GTF3C5, DKC1, ELAVL1, PCBP3, PPT1, RFC5, RPL13, TJP2, SCAF4, MAP4, HSD17B12, RPL37, MCM7, MYL6B, GLYR1, TIA1, PIK3R2,
EXOSC9, EEF2, EIF3D, H1-2, MTREX, TNPO1, MED14, TRMT6, MARS1, ATR, HNRNPAB, TRIM29, GNAI3, FXR1, UBL5, YWHAB, HSPA9, PAICS, PDIA4, EIF3B, DDX54, KCNAB2, CAPNS1, PABPC4, COPA,
HBZ, PRMT1, PTBP1, GTF2E2, TFRC, PARP1, PES1, PRPF6, PFDN2, NOP9, HBG1, UPF1, ZFP91, NAP1L1, RPS23, PRDX6, PHGDH, AURKB, CHD4, SEC31B, PSMA3, PAFAH1B3, CAVIN1, RPL18, HNRNPDL,
NUDT16, PPP6C, PPIL4, RPL14, HNRNPUL2, PTPN11, RPN1, YARS2, POLRMT, NAA15, H4C6, CSNK1A1, C19orf53, LUC7L3, RCN2, CPSF2, MRPS14, DCXR, CAPN1, MED24, DDR1, DIS3, HNRNPLL, DDX50, CBX3,
TSLIG3C, DBN1, DUS3L, NELFE, IPO5, NUMA1, PIN1, HNRNPA0, A1CF, PSMB4, DBR1, S100A8, UTP3, HKDC1, HSDL2, DPM1, PRMT5, BCAP31, MTHFD1, METTL1, GTPBP10, LSM3, NQO2, MED9, COPB1,
MSN, AKR7A2, SNRPA, SRSF1, CAMKK2, DNAJB12, RTN4, KCTD12, RPL3, DYNC1I2, LRRC59, EEF1G, PIP4K2A, ESRP2, GAR1, KRT7, TARDBP, LARP1B, SEC31A, PRKDC, PGD, VCL, MED4, YWHAQ, DDX6,
BRI3BP, ARF1, KLHDC2, NPLOC4, DDB2, KRT8, YME1L1, JUP, GNPAT, SMU1, DRG1, RPS6KA6, PUS7, XPO1, GRB2, CFL1, NOC4L, TLN1, CANX, LAD1, RPL8, MON2, ATP9A, DIAPH1, RAB4A,
GTF3C1, HSPA7, PDCD10, PCM1, ZCCHC3, ARPC4, RBM15, CAVIN3, LIG3, MACF1, U2SURP, SRSF2, FLII, RPS13, POP4, HIP1R, LARP4, DYNC1H1, GSTP1, KPNA2, NDUFS3, POLR2E, IMMT, SEPTIN2, PPP1CC,
RDH11, GPI, RBMX, ATP1A1, PSMD4, EXOSC5, IGSF8, ARF3, ARHGEF2, EEF1B2, SUPV3L1, SNRPD3, MTHFD1L, WDR36, ERH, RACK1, HNRNPK, PGRMC2, MED23, PPP1CB, ACACA, SRSF11, EIF4G3, G3BP1, ELOC,
LGALS1, DEK, HNRNPH3, EXOSC4, AUH, HSD17B4, PSMC1, EIF5B, KRT16, TBL2, UBC, DDX1, SMC1A, RBM19, HMGB2, LSM2, MYO1B, ULK3, PLRG1, SCRIB, H1-5, INTS3, SSBP1, H2BC13, RPL32,
LSM6, EMG1, MED1, HSD17B10, OSBPL8, PIGK, PNN, DYNC1LI2, NDUFS1, DHRS7B, CSTF1, RAB8A, SLC7A5, AK2, CYB5R3, SRSF4, CLTA, BCAS2, CCT2, POLD3, CCDC88C, EIF3I, DLST, CTSD, SIK2,
AARS1, DDX5, GEMIN5, POLR1A, CLPB, PELP1, TTLL12, SMCHD1, KARS1, SYNCRIP, TMED10, MELK, SRP14, DSP, NXF1, MED16, FAR1, ASF1B, POLR2I, DDX3X, RRBP1, RPL36A, PTBP3, PSMD11, PRKCD,
CSDE1, TIMM50, NCCRP1, GSTK1, CELF2, BCLAF1, DDX20, PSMC3, ISG20L2, CDK1, RPL17, TSLIG3A, MYBBP1A, POLDIP3, PCMT1, CDC42, PNO1, RRP1B, RBM10, FDFT1, TRIM25, PHB2, RUVBL2, HSD17B8, TRA2B,
HNRNPA1L2, XRN2, TP53, SLC2A1, RAMAC, PSMC5, RFC1, MED29, SUCLA2, PSMD2, NDUFS2, ALKBH5, CALD1, SACM1L, CERS1, NELFCD, CKAP4, TAF15, VIM, CAMK1D, PGK1, UBE3C, PGAM5, CNBP, GNB4,
MED15, ACSM3, ALDH3A2, VARS1, CLPTM1, PSMC4, TOR1AIP1, MAP1S, ATP5PO, NACA4P, UBA1, MSH2, KRT77, MRPS27, POLR2A, TOP2B, YWHAG, SNRPF, SPTLC2, LSM4, PKP3, IGF2BP3, DYNC1LI1, UHRF1, SRPK2,
PSMA1, STRBP, DHX8, TBC1D15, ATP1B3, PIM1, MKI67, DNMT1, ATP5ME, ASCC3, COL17A1, DDX23, NOC2L, GSN, COPE, SNRPA1, EIF4G1, SQSTM1, HDAC1, SRP72, FN1, ACSL1, TSLIG3B, NELFB, ATP5F1B,
SDCBP, AIFM1, RPL38, TDRD5, S100A7, TMEM161A, XRCC6, LGALS3BP, MAP1B, MRPL11, ZRANB2, DSG1, NUP153, FCF1, PRPF31, TPR, AKAP1, DDX21, CHLSN, ARFGEF2, CRKL, RXRB, ADD1, MRPS2, ESYT2,
XRCC5, SEC61A1, RPL28, PSME3, STK3, RPS2, STK10, MED20, SLC27A2, MIDEAS, SFPQ, NOB1, NARS2, H1-4, MDN1, RPL19, IQGAP1, STAT5B, RFC3, NIPSNAP1, PRKAG1, CAMK2D, SF3B5, EIF2S1, HLA-B,
POLR1G, CPT1A, SRRM2, XPA, ARL8B, TECR, MAGT1, PYCR1, ACAT1, YBX3, ARG1, APRT, ERLIN1, CCT6A, CHCHD1, CSE1L, RPL12, CSNK2A1, H1-10, TTC9C, PABPC1, TRAFD1, STAU1, POLR2B, LSM12,
UTP23, SAFB2, GPRC5A, PSMA4, ABCE1, RPN2, TUFM, ATP5F1D, PCBP1, MYO18A, GAPDH, LGALS7B, TBKBP1, ADD3, POLR2C, GNB1L, HMGA1, CALCOCO2, VTA1, EIF3M, PXN, FEN1, RARS2, DSC1, SMARCA4,
G3BP2, MRPL16, METTL17, RPS3, NOP53, TXN, YWHAE, EIF3H, RPS28, MRPL9, MCM5, SPAG5, RPP38, CMYA5, PSPC1, NME2, BUD31, STT3A, TMED9, NAT10, MRPL18, HSP90B1, ACOX1, HBA2, GOLGB1,
GNL2, MSH6, RPA2, PPIA, MARCKS, SREK1, HNRNPH1, PBXIP1, RUVBL1, NOP58, CCAR1, SPATS2L, RPL15, RPL4, RBM3, IPO7, PUS1, NCAPD3, SAR1B, TUBA4A, ALYREF, GNL3, LARS1, YBX1, MDH2,
BMI1, PKN2, ARF5, UTP14A, SPTLC1, IGHG1, NAA38, LUZP2, TFPI, GPKOW, HS2ST1, CYCS, TF, RPL36AL, AZI2, PPIB, IGF2BP2, FANCD2, MAPK8, RPS4Y2, LACTB, TNK2, PTGES3, APOE, SCAF11,
RBM28, SHMT2, MED27, BUB3, CLIC1, ATP5PD, METTL16, TSN, LMAN2, TUBA1C, SF3B1, LSM7, TRAP1, FASTKD2, PTRH2, POLR2H, DNM2, NOP56, PATZ1, NOA1, SRP9, STON2, SRRT, U2AF1, SART3,
SRSF5, KRT9, CPSF6, GART, RNMT, HDAC6, NSUN2, DTYMK, BUD23, ACTC1, TOP2A, PLOD3, VDAC2, IST1, GTF2E1, MICU2, RAB2A, EIF3L, HNRNPH2, PIKFYVE, RANGAP1, FSCN1, TMED2, LPCAT1, RBM27,
MSH3, ERI1, QKI, SND1, MRPL15, FAF2, ANXA2, VAC14, HNRNPU, SNX4, ADAMTSL4, RPS24, DNAJB11, LIN28B, HSPA1L, EPRS1, NELFA, SGPL1, PRDX3, KIDINS220, MYO1C, MED25, KIF2A, MRPS11, DIS3L2,
ARSB, CHMP2A, MTX1, EP400, PRDX2, GPAT4, H3-3A, POLD1, CPSF7, PPIH, RPS6KA1, EZR, YARS1, FBXO6, STOM, USP39, COPB2, EFTUD2, RPS6KA4, RAB7A, PSIP1, UBTF, CAMSAP3, HM13, DHX38,
SERPINB4, VCAM1, PRKACA, PHF5A, EIF3K, AIMP1, DNAJC13, KCNAB1, GALK1, RPS5, RPL13A, SUPT4H1, PSMA6, HMGB3, RAB35, H2AX, YWHAZ, GUF1, SIRT7, YBEY, KRT80, ASCC2, HSPE1, FERMT3, APOBEC3C,
UTP18, AGPS, P4HB, NHERF1, NOP2, HSPA1B, EPN1, XPO5, PRKAB1, ENO1, EIF3A, CTCF, RPS17, PA2G4, HPSE, ATXN2L, CBL, POLR3C, EIF3G, IGF2BP1, BMP2K, S100A10, PSMC6, CHMP4B, CCT3,
CCDC86, MARK3, HSPD1, ACSL3, SRSF9, PDIA6, ZC3HAV1, SF1, CCDC59, LARP4B, ACTB, MAP4K4, NSUN4, MCM3, DECR2, RBBP7, HSP90AB1, VCP, TKT, KRT1, PTCD3, RPL7A, LIN7C, SDAD1, MRPL12,
FUBP1, FLNA, EIF3E, RPS11, CNOT1, TTI1, PDPK1, TGM3, RPS12, HDLBP, ESYT1, MRPS15, PUM3, DPY30, HP1BP3, MYH9, HBG2, DDRGK1, RPL23A, DDX42, RPS6, HNRNPM, ASNS, STRAP, RCN1,
EXOSC6, MRPL40, AFDN, SRSF7, CELF1, NPM1, TPM3, GMPS, RNASEH1, NUP93, TCOF1, NMT1, HADHB, BOLA2, TM9SF4, LMNB1, FUS, GVINP1, SLC3A2, TBK1, RPS9, SLC25A5, PRKCI, IARS1, ITGA4,
SCFD1, HRNR, RFC2, EIF3F, EXOSC10, SSR4, FKBP4, NUSAP1, SF3B2, TRMT61A, HEXIM2, VARS2, MAPK14, MTFMT, MTDH, EPB41, RAP2B, CDKN2AIP, AUP1, KRT4, SF3A1, GTF3C2, ATP2A2, GRWD1, LUC7L2,
PDCD6, NSRP1, SYNE1, SCAMP3, INPPL1, MICU1, TRIM28
